regulation of establishment or maintenance of cell polarity regulating cell shape
Schizosaccharomyces pombe, Gene Ontology annotations

Any process that modulates the frequency, rate or extent of establishment or maintenance of cell polarity regulating cell shape.

Identifier: GO:2000769
Parent terms: is a regulation of cell shape; is a regulation of establishment or maintenance of cell polarity
Regulates: regulates establishment or maintenance of cell polarity regulating cell shape
Child terms with annotated genes: regulation of establishment or maintenance of bipolar cell polarity regulating cell shape (10); positive regulation of establishment or maintenance of cell polarity regulating cell shape (7); regulation of establishment of cell polarity regulating cell shape (3)
Aspect: biological process
Evidence codes: EXP inferred from experiment; IGI genetic interaction; IMP mutant phenotype

Genes annotated directly (4):
- bgs1 (primary septum and spore wall linear 1,3-beta-glucan synthase catalytic subunit Bgs1): involved in, IGI with tea1 PMID:39156640
- cdc42 (Rho family GTPase Cdc42): involved in, EXP PMID:18328707
- pck2 (protein kinase C Pck2): involved in, IMP PMID:8491190
- rho1 (Rho family GTPase Rho1): involved in, IMP PMID:9491802

Further genes annotated to more specific terms (13):
orb6, sds21, skb1, rga4, gef1, pmo25, cka1, nak1, ppk11, mor2, shk1, ral2, mob2
